Organism: Homo sapiens
Source: Rat Genome Database disease ontology annotations
Evidence codes: EXP inferred from experiment; IAGP association of genotype and phenotype; ISS sequence or structural similarity

Genes annotated directly (37):
- MT-TL1 (mitochondrially encoded tRNA leucine 1 (UUA/G)): EXP from CTD PMID:17018649; IAGP from ClinVar PMID:10612844; IAGP from ClinVar PMID:10660592; 12 more
- MT-TL2 (mitochondrially encoded tRNA leucine 2 (CUN)): EXP from CTD; IAGP from ClinVar PMID:10332036; IAGP from ClinVar PMID:15591266; 2 more
- MT-TF (mitochondrially encoded tRNA phenylalanine): EXP from CTD; IAGP from ClinVar PMID:12943225; IAGP from ClinVar PMID:16806928; 3 more
- MT-TR (mitochondrially encoded tRNA arginine): IAGP from ClinVar PMID:17588757; IAGP from ClinVar PMID:31965079
- POLG (DNA polymerase gamma, catalytic subunit): IAGP from ClinVar PMID:18546365; IAGP from ClinVar PMID:25741868
- MT-ND1 (mitochondrially encoded NADH dehydrogenase 1): EXP from CTD; IAGP from ClinVar; IAGP from ClinVar PMID:15466014; 3 more
- MT-TK (mitochondrially encoded tRNA lysine): EXP from CTD; IAGP from ClinVar PMID:11335700; IAGP from ClinVar PMID:12784281; 3 more
- MT-CO3 (mitochondrially encoded cytochrome c oxidase III): EXP from CTD; IAGP PMID:18587274; IAGP from ClinVar PMID:25741868
- MT-TE (mitochondrially encoded tRNA glutamic acid): IAGP from ClinVar PMID:11349229; IAGP from ClinVar PMID:12393175; IAGP from ClinVar PMID:17056256; 3 more
- MT-TD (mitochondrially encoded tRNA aspartic acid): IAGP from ClinVar PMID:10488907; IAGP from ClinVar PMID:18676632; IAGP from ClinVar PMID:31965079
- MT-TC (mitochondrially encoded tRNA cysteine): EXP from CTD; IAGP from ClinVar PMID:12802679; IAGP from ClinVar PMID:16955414; 2 more
- MT-TY (mitochondrially encoded tRNA tyrosine): IAGP from ClinVar PMID:25741868; IAGP from ClinVar PMID:31965079
- SOD1 (superoxide dismutase 1): EXP from CTD PMID:11907800
- SOD2 (superoxide dismutase 2): EXP from CTD PMID:11907800
- MT-TP (mitochondrially encoded tRNA proline): IAGP from ClinVar PMID:11196116; IAGP from ClinVar PMID:12400067; IAGP from ClinVar PMID:15120634; 2 more
- MT-TA (mitochondrially encoded tRNA alanine): IAGP from ClinVar PMID:11404121; IAGP from ClinVar PMID:16476954; IAGP from ClinVar PMID:31965079
- MT-ATP6 (mitochondrially encoded ATP synthase 6): IAGP from ClinVar PMID:25037980
- MT-TN (mitochondrially encoded tRNA asparagine): IAGP from ClinVar PMID:15752774; IAGP from ClinVar PMID:31965079
- MT-TG (mitochondrially encoded tRNA glycine): IAGP from ClinVar PMID:11335700; IAGP from ClinVar PMID:15070938; IAGP from ClinVar PMID:1709275; 1 more
- MT-ND6 (mitochondrially encoded NADH dehydrogenase 6): EXP from CTD; IAGP from ClinVar; IAGP from ClinVar PMID:11781695
- MT-TI (mitochondrially encoded tRNA isoleucine): IAGP from ClinVar PMID:15477393; IAGP from ClinVar PMID:16120360; IAGP from ClinVar PMID:21982779; 1 more
- MT-ND4 (mitochondrially encoded NADH dehydrogenase 4): IAGP from ClinVar PMID:1323207
- MT-TT (mitochondrially encoded tRNA threonine): IAGP from ClinVar PMID:18178636; IAGP from ClinVar PMID:29648639; IAGP from ClinVar PMID:31965079
- MT-CO1 (mitochondrially encoded cytochrome c oxidase I): EXP from CTD
- MT-ND3 (mitochondrially encoded NADH dehydrogenase 3): IAGP from ClinVar PMID:25741868
- IL1B (interleukin 1 beta): EXP from CTD PMID:7979221
- MT-TS1 (mitochondrially encoded tRNA serine 1 (UCN)): EXP from CTD PMID:17894844; IAGP from ClinVar PMID:10094190; IAGP from ClinVar PMID:14605505; 1 more
- MT-CYB (mitochondrially encoded cytochrome b): EXP from CTD; IAGP from ClinVar PMID:22638077
- MT-CO2 (mitochondrially encoded cytochrome c oxidase II): EXP from CTD
- MT-TV (mitochondrially encoded tRNA valine): EXP from CTD; IAGP from ClinVar PMID:15320572; IAGP from ClinVar PMID:15465092; 3 more
- IL1A (interleukin 1 alpha): EXP from CTD PMID:7979221
- MT-TM (mitochondrially encoded tRNA methionine): IAGP from ClinVar PMID:31965079
- MT-TW (mitochondrially encoded tRNA tryptophan): EXP from CTD; IAGP from ClinVar PMID:10762520; IAGP from ClinVar PMID:15670724; 3 more
- MT-ND5 (mitochondrially encoded NADH dehydrogenase 5): EXP from CTD; IAGP from ClinVar; IAGP PMID:10589546; 9 more
- MT-TH (mitochondrially encoded tRNA histidine): EXP from CTD; IAGP from ClinVar PMID:14967777; IAGP from ClinVar PMID:31965079
- MT-TS2 (mitochondrially encoded tRNA serine 2 (AGU/C)): EXP from CTD; IAGP from ClinVar PMID:23144833; IAGP from ClinVar PMID:25741868; 1 more
- MT-TQ (mitochondrially encoded tRNA glutamine): EXP from CTD; IAGP from ClinVar PMID:11171912; IAGP from ClinVar PMID:17003408; 2 more

Disease: MELAS syndrome
A mitochondrial encephalomyopathy that is characterized by mitochondrial myopathy, encephalopathy, lactic acidosis, and stroke-like episodes, has symptom myalgia, motor weakness, headaches, seizures, and stroke-like episodes with acute hemiparesis and severe headaches, and develops_from mutation in mitochondrial genes including MT-TL1, which encodes tRNA proteins.
Identifier: DOID:3687
Synonyms: JUVENILE MYOPATHY, ENCEPHALOPATHY, LACTIC ACIDOSIS AND STROKE; MELAS; mitochondrial encephalomyopathy, lactic acidosis, and stroke-like episodes; Mitochondrial Myopathy, Encephalopathy, Lactic Acidosis, And Stroke-Like Episodes; mitochondrial myopathy-encephalopathy-lactic acidosis-stroke; mitochondrial myopathy, lactic acidosis, stroke-like episode
Parent terms: is a brain small vessel disease; is a syndrome; is a mitochondrial encephalomyopathy; is a Metabolic Brain Diseases, Inborn
Child terms with annotated genes: MERRF/MELAS Overlap Syndrome (4)
